GO term: ASAP complex
Species: Canis lupus familiaris
Database: Gene Ontology annotations
Description: A protein complex involved in regulation of mRNA processing and apoptosis. It binds to RNA in a sequence-independent manner and is recruited to the EJC prior to or during the splicing process. In humans the core proteins are RNPS1, SAP18 and ACIN1.
Identifier: GO:0061574
Parent terms: is a protein-containing complex
Aspect: cellular component
Evidence codes: IBA biological aspect of ancestor; IEA electronic annotation

Genes annotated directly (3):
- ACIN1 (apoptotic chromatin condensation inducer 1): part of, IBA; IEA
- RNPS1 (RNA binding protein with serine rich domain 1): part of, IEA
- SART3 (spliceosome associated factor 3, U4/U6 recycling protein): part of, IBA
